PMC8346236-NIHMS1724355-supplement-6.xlsx-mAEC Down genes-Tead peaks-Unnamed 5
Homo sapiens, Enrichr library Rummagene signatures

Study: PMC8346236
Set type: gene sets mined from supplementary tables of open-access papers
Resource: https://rummagene.com/

Labelled down (20):
BST1, CAVIN2, CHAC1, FSCN1, MAB21L4, NUF2, PITPNM3, RASSF5, RNF39, SESN2, SLC22A4, SLC7A1, SORBS2, SPARC, SPRR3, TGFB2, TGFB3, THBS1, WNT7B, WWC2
